g1AL(WBbt:0004532)
Caenorhabditis elegans, WormEnrichr library Anatomic Associations WormBase 2018

Set type: genes associated with an anatomical structure

Genes (23):
B0280.7 F15D4.5 inx-11 inx-18 inx-7 inx-9 lys-8 nas-12 nlr-1 phat-1 phat-2 phat-3 phat-4 phat-5 phat-6 rig-5 scl-3 sptf-3 srlf-30 T05B4.13 unc-7 wrt-3 Y76B12C.3
